Organism: Mus musculus
Source: Gene Ontology annotations
Aspect: cellular component
Evidence codes: ISO sequence orthology

Genes annotated directly (1):
- Sra1 (steroid receptor RNA activator 1): part of, ISO PMID:10199399

GO term: steroid hormone aporeceptor complex
A protein complex consisting of a steroid receptor associated with nonreceptor proteins, minimally a dimer of Hsp90 and a monomer of hsp56/FKBP59; forms in the absence of bound ligand.
Identifier: GO:0005831
Parent terms: is a protein-containing complex; part of cytosol
